GO term: gamma-catenin binding
Species: Rattus norvegicus
Database: Gene Ontology annotations
Description: Binding to catenin complex gamma subunit.
Identifier: GO:0045295
Synonyms: plakoglobin binding
Parent terms: is a protein binding
Aspect: molecular function
Evidence codes: IBA biological aspect of ancestor; IEA electronic annotation; ISO sequence orthology

Genes annotated directly (2):
- Apc (APC regulator of WNT signaling pathway): enables, IBA; ISO
- Dsg1 (desmoglein 1): enables, IBA; IEA; ISO

Genes annotated directly: enables, ISO (5):
Cdh2, Dsc3, Lef1, Ptprk, Ptprt

Genes annotated directly: enables, IEA; ISO (4):
Tcf7l2 Ctnna1 Cdh1 Ptprj
